microRNA: mmu-miR-148a-3p
Species: Mus musculus
Database: DIANA-TarBase v9

Targets supported by HITS-CLIP (1348):
Appl1, Dld, Hyal2, Ino80, Igf2bp1, Sptbn1, Afm, Brd8, Txndc11, Kbtbd11, Ell, Kcnj2, Cbfb, Polr2a, Nrp2, Rspry1, Rsu1, Braf, Dlg5, Rprd2, Tab2, Kat14, Ugt2b35, Gsdmd, Apob,
Atp6v0d1, Ddx31, Map2k4, Chic2, Mfsd2a, Notch1, Skic3, Mlec, Pptc7, Zup1, Smap1, Apbb2, Ubxn1, Stam, Arcn1, Parp14, 0610030E20Rik, Wdr77, Pfkl, Snx4, Exo1, Nusap1, Ccdc59, Map3k4, Cpeb4,
Rnf149, Map3k8, Cat, Dnaaf5, Naa50, Rbpms, Fxr2, Prkcd, Spred1, Tmbim6, Arf4, Rap1gds1, Tiprl, Nrbp1, Usp33, Abca6, Irf1, Atp6ap2, Atp6v0c, Atp7a, Lrpprc, Cyp39a1, Smim20, Vps18, Tor1aip2,
Per1, Fkbp2, Exoc5, Stim2, Herc1, Tdo2, Kdelr1, Csnk1g1, Kidins220, Pzp2, Rnf213, Igsf5, Stbd1, Psmd11, Aacs, Prelid1, Cdkn2aip, Rce1, Srebf1, Cyp3a13, Ogdh, Alyref, Flna, Stard13, Slco1b2,
Mblac2, Lrp6, Kbtbd2, Hbs1l, Bmpr1a, Pcm1, Gpatch8, Ppp5c, Phf20l1, Sat1, Mga, Lpp, Ift57, Rpl4, Rxra, Sh3glb1, Tank, Erbb3, Fip1l1, Kpna6, Jak1, Ldha, Mib1, Dgkd, Wwtr1,
Rb1cc1, Snap47, Camsap3, Tmprss6, Atp6v0b, Acsl4, Kctd5, Psd3, Slc71a2, Setd1a, Celf1, Casd1, Oat, Usp9x, Fkbp8, Tmem106b, Tmem245, Vps51, Acer3, Mcm6, Vcf1, Rabggta, Ski, Lrp1, Trim25,
Fastkd2, Tmed3, Pgm1, Etf1, Pcca, Sesn1, Fam193a, Atp1b1, Dram2, Dysf, Plec, Arel1, Rnf113a2, Chd7, Trp53inp1, Gmppa, Zcchc8, Cps1, Polr2b, Gripap1, Sel1l, Daxx, Pald1, Hint2, Rnf44,
Mgst1, Prmt9, Adra1a, Bhlhe41, Nup62, Slc48a1, Lpgat1, Snx19, Ahsg, Copb2, Ralgapa1, Tnpo1, St3gal5, Foxa2, Dst, Egfr, Gpatch2, Slc35f6, Rps5, Gpat4, Spata6, Snx30, Ncapg2, Ddx3x, Mat1a,
Lonrf1, Ranbp2, Trim68, Baz1b, Clic4, Ash1l, Nsd1, Ctsd, Ilk, Msrb3, Nipa2, Lin54, Usp25, Mtarc1, Ubr5, Ech1, Cyp27a1, Adrb2, Sord, Pde4b, Taf2, Ankfy1, Miga2, Ift46, Pfkfb1,
Rrn3, Dus3l, Slc22a7, Rasa3, Itga5, Zmpste24, Nufip2, Mdh2, Mob3b, Arhgap5, Eif4g3, Ces2e, Setd7, Aldh3a2, Masp1, Rdh9, Zranb3, Rab35, Ncoa3, Vps29, Pkm, Tob2, Psmd12, Arhgap32, Sptbn2,
S1pr1, Ap1b1, Sars1, Dop1a, Necap1, Creb5, Melk, Col4a1, Tbc1d1, Mosmo, Ptp4a2, Sparc, Med21, Ankrd11, Slc12a7, Prdm9, Ptprd, Cyrib, Arfgef1, Abcf2, Lman2, Ankrd52, Tfr2, Mprip, Hectd1,
Fgl2, Cap1, Lmln, Wnk1, Hsd17b12, Shpk, Clec12a, Tmf1, Prlr, Mtmr4, Mat2b, Rnpc3, Cyb5b, Fbxw11, Rbm15, C5ar2, Rapgef6, Cops4, Cul3, Naa25, Dusp3, Tmem120a, Samd4b, Bkgd, Scd1,
Adck5, Tbc1d31, Ypel5, Sympk, Pmpcb, Pkd1, Btg2, Slf2, Ehd1, Ubac2, Agpat3, Gpihbp1, Gramd1b, Arhgef12, Myadm, Septin7, Agtpbp1, Smug1, Hps4, Gpam, Plaa, Prox1, Dmd, Polr3k, Atg9a,
Rnf19a, Gcdh, Snd1, Bach1, Srsf6, Slmap, Scd2, Ces1f, Wdr1, Scmh1, Hcfc2, Slc2a2, Trip11, Cers6, Rnf128, Rin2, Pals2, Cd180, Ago1, Nfkbia, Cd36, Ptbp1, Fam20b, Fubp1, Map3k5,
Dhx36, Pstpip1, Sbno1, Anpep, Lyst, Slamf7, Jkamp, Bcl2l11, Cyria, Lrrk1, Cdc27, Casp2, Zc3h12c, Upf2, Yod1, Slc25a12, Dlgap5, Mmut, Mark3, Ceacam1, Mbnl1, Septin6, Hjv, Pygl, Hibch,
Mbnl2, Arhgap35, Plpp5, Tgfbr1, Wdr5, Nectin1, Rbsn, Ccng1, Acsl1, Usp15, Tgif1, Gigyf1, Acss2, Zc3h18, Lats1, Myo9b, Tes, Plek, Ptpra, Mafg, Cyp2j5, Gdf15, Arsa, Wwp1, Tmsb4x,
Zcchc24, Cand1, Clock, Fam91a1, Myo10, Tmem183a, Tbpl1, Acsm5, Ltbp1, Lrp5, Slc25a3, Dpp4, Mical2, Zyg11a, Jagn1, Igbp1, Wdr45b, Chmp3, Igip, Wdr20, Akap13, Asap1, Prg4, Mt1, Wac,
Ncoa2, Tcaf1, Bclaf1, Rbbp7, Irf5, Fkbp1a, Snapc2, Tns1, Prkd3, Lrp10, Sec22b, 2510009E07Rik, Mrtfb, Pemt, Cant1, Adam10, Bltp3b, Pdcd6ip, Fabp1, Gcnt4, Sesn2, Pja2, Aldh5a1, Lnpep, Laptm4b,
Hnrnph3, Ralgps1, Pgap1, Irf6, Coq10b, Cebpzos, Kif3a, Slc25a42, Uba6, Appl2, Ube2g1, Adam8, Dmtn, Acvr2a, Trip12, BC004004, Slc25a32, Supv3l1, Pde4dip, Dusp19, Ccdc186, Mdn1, Iqgap1, Ppp1r16a, Bmp7,
Srrm2, Cd44, Cdkal1, Ldlrap1, Ago2, Ercc2, Inhbe, Aco2, Pcx, Mdh1, Skap2, G3bp2, Hspa9, Fbxo33, Rb1, Pgs1, Prrc2c, Ercc6, Ldlr, Eif5b, Sec23b, Gls2, Prkra, Eya3, Hacd3,
Tmem165, Hace1, Med13, Uggt1, Eif2ak1, Rbm4, Pank2, Slc25a36, Mtdh, Met, Pdia3, Ppp2r1a, Abcb7, Adamts1, Cxcl12, Cndp2, Oit3, Psmd3, Cdk12, Mims1, Tasor2, Rbbp9, Sec16a, Vps13b, Sdc4,
Lyl1, 2810459M11Rik, Lrrc41, Rassf2, Frrs1, Parg, Rnf115, Vcam1, Cxcl14, Cxcr4, Itfg1, Usp37, A1cf, Sqstm1, Dcakd, Apbb1ip, Atxn1l, Echs1, Elmo1, Lhfpl2, Aldh8a1, Mllt6, Lonrf3, Uap1l1, Rnf180,
Trib1, Srsf2, Dmxl1, Wdr37, Serp1, Abcg2, Rtn3, Hycc1, Crebl2, Edc3, Adgre1, Hnrnpl, Hsp90b1, Tle4, Hadhb, Atp2c1, Socs6, Armc7, Rab10, Stom, Capza2, Prrc2a, Bag3, Serpind1, Commd1,
Syne2, Cd151, Llgl2, Etfb, Svil, Nol4l, Slc25a25, Upp2, Fhip2b, Hnrnpr, Stag2, Syap1, Uhmk1, Gpr108, Akr1c14, Socs7, Ubald1, Tomm70a, Cd302, Zfp710, Arrb1, Runx1, Chd3, Msl3, Txndc5,
Eif4a2, Zfx, Eefsec, Llgl1, Samtor, Slc43a2, Plagl2, Fermt3, Agt, Ywhab, Eif5, Dclre1c, Pigx, Ing4, Nedd1, Pias2, Dhrs3, Cp, Kpna3, Pikfyve, Krt18, Ak2, Dot1l, Flii, Fmnl1,
Notch4, Sox9, Matr3, Slc33a2, Ifit2, Csnk2a1, Zfp622, Zbtb20, Cltc, Ro60, Cd164, Med24, Aplp2, Ubl7, Eif2a, C1galt1, Mtmr12, Dennd1a, Hprt1, Lims1, Khk, Rxrb, Gm49380, Arpc1a, Hip1,
Kansl1, Zcchc14, Slc27a2, Ipo5, Ndufs1, Med14, Phf20, Hk3, Il10rb, Hnf4a, Zfp426, Jarid2, Arl8b, Itpripl1, Cip2a, Epc2, Fosl2, Alg2, Snx5, Znfx1, Rc3h2, Map2k3, Ddx60, Itpkb, Med1,
Soat1, Gnb2, Slc37a2, Cpb2, Eif4g1, Kmt2d, Ccar1, Cpne3, Slc26a2, Rngtt, Vps41, Arhgap12, Gstz1, Xpo4, Invs, Gc, Nfatc3, Cdk18, Iqgap2, C2cd2, Cd300lb, Sacm1l, Kmt2c, Calm1, Nfam1,
Keg1, Timm22, Abcb6, Kmt2e, Ccdc61, Entpd6, Strn3, Pank1, Mief1, Anapc5, Slc38a2, Gsr, Cmah, Arhgap19, H2-D1, Calr, Pbrm1, Tnrc6b, Rbpj, Ndst2, Nub1, Arg1, Klhdc10, Dip2a, Cerk,
Necap2, Micu1, Csrnp1, Gna11, Commd10, Ing3, Cldn4, Bdp1, Selenop, Dpys, Ddx5, Acaa1b, Cadm1, Paqr9, Plekhm1, Adipor2, Glud1, Rnf11, Vps13d, Hsd17b11, Gse1, Prodh, Slbp, Ugt2b5, Adk,
Bcl9l, Rtca, Kmt2a, Bcl7a, Atp6v1c1, Zfp800, Lmbrd1, Tnrc6c, Mst1, Pxmp4, Cenpi, Klhdc4, Ino80d, Mpdu1, Arpc2, Lrrc58, Rmnd5a, Nbeal2, Plk3, Usp38, Deptor, Mtrex, Nckap1l, Wdr47, Pcsk6,
Atf5, Kif13b, Nin, Tlr7, Hmg20a, Ctsb, Mgam, Samd9l, Or5v1b, Asl, Zfp827, Coq9, Gpr65, Pigc, Fbxo28, Fbxw5, 2900026A02Rik, Abcb11, Spart, Zbtb1, Abcc2, Spryd7, Wdr45, Adnp, Noc3l,
Ddb1, Nptn, Ugt2b34, Srd5a1, Inpp5d, Chd4, Polrmt, Rdx, Rptor, Tcp1, Ptcd2, Eci2, Ahnak, Eif4b, Nfic, Srsf3, Shmt1, Slc12a9, Cyp2d22, Gpcpd1, Ap3s2, Psmd1, Arl15, Arhgap29, Pdzd8,
Ccnt2, Gnaq, Brap, Baat, Atp8b1, Adsl, BC005537, Smg1, Ehmt2, Pfkfb2, Prkaca, Diaph1, Ap3d1, Afg3l2, Hhex, Rbpms2, Btbd7, Rreb1, Rttn, Cnot4, Mmd, Mafb, Iars2, Golga4, Srsf1,
Hnrnpk, Cdc37, Lrrc47, Pik3c2a, Ltbr, Kdm4c, Bbc3, Prkab1, Wipf1, Ifi44, Zfp654, Skic2, Asap3, Rfx7, Bckdhb, Slirp, Cflar, Fam120b, Bcl6, Iqsec2, Cdc123, Zer1, Bpnt2, Crybg1, Kalrn,
Ube3a, Arf1, Mcl1, Macir, Rassf5, Dock4, Atg16l1, Nt5dc1, Hipk3, Hnrnpm, Cbl, Epha1, Ociad1, Lipg, Qki, Col18a1, Zfp367, Erlin2, Man1c1, Npepl1, Igfbp4, Tdrd7, Zfp606, Copb1, Igfals,
Ptpre, Rapgef2, Clta, Cpt2, Ttll4, Plekho1, Ubr3, Bhlhe40, Crkl, Rpf2, Rab5c, Clasp2, Ncdn, Rab3gap2, Cpt1a, Wdfy3, Glcci1, Dcaf8, Med13l, Adipor1, Bltp2, Desi2, Ipo7, Cyp7a1, Wdr55,
Sec24c, Szt2, Myl12b, Wasf2, Fbxl19, Ctnna1, Syne3, Ap3b1, Acox2, Evi5, Csk, Mup3, Ahcyl2, Atf2, Tbc1d15, Bche, Ctnnbl1, Erf, Tbc1d9, Mdc1, Ddx49, Agfg2, Trpm7, Coro1c, Aspscr1,
Ugdh, Arid1a, Rap1b, Calm2, Slc35a2, Ythdf3, mt-Cytb, Camk2d, Pitpnm2, Rbm47, Trim33, Rhoq, Slx4, Adh5, Ap1g1, Dusp7, Snx27, Trap1, Tmem87b, Cdc42, Jmjd1c, Slc66a2, Cog4, Dusp1, Ywhaq,
Zfp280b, Pias1, Slc30a4, Ssh2, Tmem9b, Vav2, Map1lc3b, Psme3, Exoc2, G6pdx, Msl2, Lcorl, Rnf31, Apip, Aff1, Fbxo30, Proc, Birc6, Cggbp1, Phldb2, Macf1, Amz2, Snx9, Myh9, Mpeg1,
Akr1c13, Tln1, Gramd1c, Serpinc1, Cyp4a14, Ddx6, Tnks, Dcaf11, Ahcyl1, Herc2, Zeb2, Serpine2, Rif1, Stxbp5, Copa, Tln2, Arid5b, Phaf1, Abat, Psmd13, Csf2rb, Mkrn1, Sp2, Prkar2a, Gmfb,
Peak1, Marchf6, Ctnnd1, Erlin1, Fbxw2, Ufsp2, Etv3, Slc31a1, Ddi2, Otud4, Rictor, Cdc73, Capn1, Ggcx, Mthfd1, Eps15, Atl3, Phka2, Cops7a, Sec24a, Phyh, Manea, Mycbp2, B3galt1, Klb,
Dnajc11, Tbc1d23, Abcc1, Abl2, Nsd2, Dpy19l4, Zcchc2, Pik3cb, Exoc6b, Mfsd12, Inafm2, Wdfy4, Wdr3, Pvr, Sort1, Capg, Rc3h1, Nt5c2, 1600012H06Rik, Nup205, Sash1, Tesk1, Slc39a10, Ywhag, Brd4,
Taok1, Cpox, Pds5a, Yipf6, Dnmt3a, Mast2, Nemf, Cyp2c68, Naa15, Lonp2, Resf1, Ppp6r3, Eif2b5, Zfp26, Slc17a3, Brwd1, Slc25a45, Btaf1, Dagla, Acox1, Scaf11, Gcn1, Zfp655, Ctsz, Cables2,
Camk1d, Dido1, Naa12, Aox3, Nucks1, Ppp4r2, D5Ertd579e, Dag1, Rpa2, Gatb, Fhip1a, Kansl1l, Usp34, Wapl, Ndufv1, Zdhhc9, Kat5, Usp7, Bcar3, C4b, Plekha5, Parp1, Gga2, Slc25a39, Hnrnpul1,
Psme2b, Fgd4, Dlgap4, Eppk1, Ankrd10, Fat3, Tead1, Myo5b, Xylt1, Ctsc, Ces1c, Cnot6, Tcf4, Kpnb1, Rimoc1, Arrdc3, Cpeb2, Hs6st1, Kmt5b, Mmp19, Itpripl2, Atosa, Cux1, Purb, Lgals8,
Fgg, Dcaf10, AI837181, Hspa4l, Cyp2c70, Tex2, Ppara, Nudt7, Ap2a2, Irf7, Vps35, Ndufv2, Phip, Map4, Tubgcp3, Pirb, Gpr146, Abhd17b, Ccl9, Uroc1, Hgfac, Noc2l, Apoh, Anapc2, Lpin2,
Ranbp6, Cnot1, Aox1, Mmaa, Nfya, Slc38a4, Nup107, Rab30, Ssb, Rab6a, Ccn2, Xiap, Csf2rb2, Sub1, Isoc2a, Sltm, Ubc, Zmiz1, Ywhae, Thrap3, Vipr1, Prnp, Zfp281, Ufd1, Zfp865,
Antxr2, Abcc3, Mlxipl, Pfn1, Pum2, Ankle2, Ctr9, Akr1c6, Szrd1, Lrch3, Eng, Sumf1, Dnaaf9, Usp8, Hsd3b5, Ctif, Lrba, Dph6, Cfl1, Hipk2, Mkln1, Sun2, Foxj3, F9, Ccnd2,
Slain2, Lap3, Larp4, Stradb, Sidt2, Ifnar2, B4galt5, Tob1, Cops5, Xpo5, Aldh1l1, Prkar1a, Atp5f1b, Patl1, Khdrbs3, Fth1, Atp2a2, Mecp2, Dync1h1, Rrm2, Aopep, Tardbp, Furin, Alad, Rasa1,
Srgap2, Trps1, Slc25a1, Sod2, Tlnrd1, Fam117b, Atp11c, Abraxas2, Cog7, Hmgcr, Rrm1, Npat, Ehmt1, Igf1, Rnf157, Sik1, Ube3c, Gdi1, Cmc1, Map3k9, Sc5d, Stip1, Akr1c12, Tmbim4, Uba3,
Fos, Myl12a, Pcbp1, Gls, Lmtk2, Ralgapa2, Hadha, Retsat, Prpf8, Cep85, Cxxc1, Chd6, Upf1, Pex19, Nckap1, Usp47, Med15, Il6st, Tsc22d3, Nlk, Huwe1, Parp11, Abca1, Man2a1, Dars2,
Spen, Rbbp4, Stk40, Armc8, Setd5, Eif2d, Ugt2b1, Frmd4a, Enpp5, Setd2, Abca3, Mfap3, Ptbp3, Ncbp1, Rgs1, Aff4, Chchd4, Tcirg1, Atp6v0a1, Vezf1, C8a, Zfp472, Eprs1, Hspa5, Mroh1,
Slc38a3, Ep300, Srebf2, Daam1, Son, Zranb1, Zzef1, Sgpl1, Ubr2, Hipk1, Cep85l, Dusp11, Ubr4, Ubap2, Nsd3, Hspa4, Rlim, Osbpl1a, Ckap5, Rnf145, Mef2d, Ppp1r3b, Parp4

Targets supported by HITS-CLIP, qCLASH (7):
Ppp6c, Fam120a, Kdm2a, Tpp1, Suz12, Mindy2, Pank3

Targets supported by qCLASH (13):
- Aak1 (AP2 associated kinase 1)
- Atrx (ATRX, chromatin remodeler)
- Cd69 (CD69 antigen)
- Dcun1d1 (defective in cullin neddylation 1 domain containing 1)
- Dmrta2 (doublesex and mab-3 related transcription factor like family A2)
- Kif14 (kinesin family member 14)
- Nemp2 (nuclear envelope integral membrane protein 2)
- Ppp4r3a (protein phosphatase 4 regulatory subunit 3A)
- Rpl3 (ribosomal protein L3)
- Rps25 (ribosomal protein S25)
- Tasor (transcription activation suppressor)
- Tmem38b (transmembrane protein 38B)
- Tut1 (terminal uridylyl transferase 1, U6 snRNA-specific)
